# Uhrf2 (ubiquitin-like, containing PHD and RING finger domains 2)

Organism: Mus musculus
Source: ChIP-Atlas target genes
Method: ChIP-seq peaks within 1 kb of the transcription start site, averaged over public experiments; at most 1,000 genes are listed

Genes ranked by mean peak score (6):
- Rps29 (ribosomal protein S29)
- Sfi1 (Sfi1 homolog, spindle assembly associated (yeast))
- Erdr1x (erythroid differentiation regulator 1 x)
- Gm51573 (predicted gene, 51573)
- Dux (double homeobox)
- 2610042L04Rik (RIKEN cDNA 2610042L04 gene)
